GO term: saccharopine dehydrogenase (NAD+, L-glutamate-forming) activity
Species: Xenopus tropicalis
Database: Gene Ontology annotations
Description: Catalysis of the reaction: L-saccharopine + H2O + NAD+ = L-glutamate + allysine + H+ + NADH.
Identifier: GO:0047131
Parent terms: is a saccharopine dehydrogenase activity
Aspect: molecular function
Evidence codes: IEA electronic annotation

Genes annotated directly (1):
- aass (aminoadipate-semialdehyde synthase): enables, IEA
